# COPI-mediated anterograde transport

Organism: Homo sapiens
Source: Harmonizome dataset Reactome Pathways 2024
Set type: pathway
Association: protein-pathway associations from curated pathways
Measurement: association by literature curation

Genes (101):
- TMED9 (transmembrane p24 trafficking protein 9)
- DCTN4 (dynactin subunit 4)
- COG7 (component of oligomeric golgi complex 7)
- CAPZA2 (capping actin protein of muscle Z-line subunit alpha 2)
- COPZ1 (coat protein complex I subunit zeta 1)
- SPTBN2 (spectrin beta, non-erythrocytic 2)
- CAPZA1 (capping actin protein of muscle Z-line subunit alpha 1)
- STX5 (syntaxin 5)
- TUBA4A (tubulin alpha 4a)
- DYNC1LI1 (dynein cytoplasmic 1 light intermediate chain 1)
- TMED7 (transmembrane p24 trafficking protein 7)
- DYNC1I2 (dynein cytoplasmic 1 intermediate chain 2)
- GOSR1 (golgi SNAP receptor complex member 1)
- SPTBN4 (spectrin beta, non-erythrocytic 4)
- BET1L (Bet1 golgi vesicular membrane trafficking protein like)
- NAPG (NSF attachment protein gamma)
- DCTN2 (dynactin subunit 2)
- DYNC1I1 (dynein cytoplasmic 1 intermediate chain 1)
- TMED2 (transmembrane p24 trafficking protein 2)
- COPZ2 (coat protein complex I subunit zeta 2)
- TMEM115 (transmembrane protein 115)
- TMED3 (transmembrane p24 trafficking protein 3)
- TUBA1C (tubulin alpha 1c)
- RAB1B (RAB1B, member RAS oncogene family)
- SPTBN5 (spectrin beta, non-erythrocytic 5)
- TUBB4A (tubulin beta 4A class IVa)
- COPG2 (coat protein complex I subunit gamma 2)
- TUBB2A (tubulin beta 2A class IIa)
- DYNC1H1 (dynein cytoplasmic 1 heavy chain 1)
- TUBA1B (tubulin alpha 1b)
- TMED10 (transmembrane p24 trafficking protein 10)
- ANK2 (ankyrin 2)
- COG3 (component of oligomeric golgi complex 3)
- ARF3 (ARF GTPase 3)
- FOLR1 (folate receptor alpha)
- ANK3 (ankyrin 3)
- GOLGA2 (golgin A2)
- ARF1 (ARF GTPase 1)
- DCTN1 (dynactin subunit 1)
- COG1 (component of oligomeric golgi complex 1)
- TUBB6 (tubulin beta 6 class V)
- DYNLL1 (dynein light chain LC8-type 1)
- NSF (N-ethylmaleimide sensitive factor, vesicle fusing ATPase)
- ARCN1 (archain 1 coat protein complex I subunit delta)
- DCTN3 (dynactin subunit 3)
- COPA (coat protein complex I subunit alpha)
- SPTAN1 (spectrin alpha, non-erythrocytic 1)
- TUBB1 (tubulin beta 1 class VI)
- COPB1 (coat protein complex I subunit beta 1)
- TUBA4B (tubulin alpha 4b)
- DYNC1LI2 (dynein cytoplasmic 1 light intermediate chain 2)
- INS (insulin)
- SPTBN1 (spectrin beta, non-erythrocytic 1)
- DCTN5 (dynactin subunit 5)
- TUBB3 (tubulin beta 3 class III)
- COG4 (component of oligomeric golgi complex 4)
- CAPZA3 (capping actin protein of muscle Z-line subunit alpha 3)
- RAB1A (RAB1A, member RAS oncogene family)
- TUBA1A (tubulin alpha 1a)
- SPTA1 (spectrin alpha, erythrocytic 1)
- ACTR1A (actin related protein 1A)
- TUBA3E (tubulin alpha 3e)
- ACTR10 (actin related protein 10)
- ARFGAP2 (ARF GTPase activating protein 2)
- COG8 (component of oligomeric golgi complex 8)
- COPG1 (coat protein complex I subunit gamma 1)
- DYNLL2 (dynein light chain LC8-type 2)
- BET1 (Bet1 golgi vesicular membrane trafficking protein)
- GORASP1 (golgi reassembly stacking protein 1)
- COPB2 (coat protein complex I subunit beta 2)
- GBF1 (golgi brefeldin A resistant guanine nucleotide exchange factor 1)
- KDELR2 (KDEL endoplasmic reticulum protein retention receptor 2)
- NAPA (NSF attachment protein alpha)
- TUBB8 (tubulin beta 8 class VIII)
- TUBB4B (tubulin beta 4B class IVb)
- COG6 (component of oligomeric golgi complex 6)
- USO1 (USO1 vesicle transport factor)
- TUBAL3 (tubulin alpha like 3)
- CD59 (CD59 molecule (CD59 blood group))
- COG2 (component of oligomeric golgi complex 2)
- ARFGAP3 (ARF GTPase activating protein 3)
- CD55 (CD55 molecule (Cromer blood group))
- TUBA3C (tubulin alpha 3c)
- NAPB (NSF attachment protein beta)
- ARF5 (ARF GTPase 5)
- KDELR1 (KDEL endoplasmic reticulum protein retention receptor 1)
- TUBA8 (tubulin alpha 8)
- COG5 (component of oligomeric golgi complex 5)
- TUBB2B (tubulin beta 2B class IIb)
- COPE (coat protein complex I subunit epsilon)
- SPTB (spectrin beta, erythrocytic)
- KDELR3 (KDEL endoplasmic reticulum protein retention receptor 3)
- CAPZB (capping actin protein of muscle Z-line subunit beta)
- TUBB8B (tubulin beta 8B)
- ANK1 (ankyrin 1)
- GOSR2 (golgi SNAP receptor complex member 2)
- DCTN6 (dynactin subunit 6)
- YKT6 (YKT6 vesicular SNARE protein)
- ARF4 (ARF GTPase 4)
- ARFGAP1 (ARF GTPase activating protein 1)
- GOLGB1 (golgin B1)

Link: https://reactome.org/PathwayBrowser/#/R-HSA-6807878
